Organism: Mus musculus (genes given as human orthologs)
Source: Harmonizome dataset MPO Gene-Phenotype Associations
Set type: phenotype
Association: gene-phenotype associations from phenotyping studies of knockout mice
Measurement: association by various assays depending on phenotype

Genes (25):
FOS, GDF5, NCDN, ACP5, SLC26A2, FOSL2, CAV1, HAPLN1, CDKN1C, FGF23, COL2A1, SUMF1, CYP27B1, NLRP3, SLC37A4, TRIP11, SLC39A13, TNFRSF11B, RUNX2, HSPG2, SLC30A5, CST5, KL, BGN, HELLS

Set: abnormal long bone epiphysis morphology
any structural anomaly of the rounded end of a long bone (Mammalian Phenotype Ontology, MP_0000131)
Link: http://www.informatics.jax.org/searches/Phat.cgi?id=MP:0000131
